# vernalization response

Organism: Arabidopsis thaliana
Source: Gene Ontology annotations
Aspect: biological process
Evidence codes: IBA biological aspect of ancestor; IDA direct assay; IEA electronic annotation; IEP expression pattern; IMP mutant phenotype

The process of thermal induction in plants in which flowering is promoted by exposure to low temperatures.

Genes annotated directly (17):
- TFL2 (uncharacterized protein): acts upstream of or within, IMP PMID:16682972
- FLC (K-box region and MADS-box transcription factor family protein): acts upstream of or within, IEP PMID:15734903
- VEL2 (vernalization5/VIN3-like protein): involved in, IEA; IBA
- VIN3 (Fibronectin type III domain-containing protein): acts upstream of or within, IEP PMID:16983073 | involved in, IMP PMID:17114575; IMP PMID:17174094; IEA; IBA
- AGL31 (AGAMOUS-like 31): acts upstream of or within, IMP PMID:12724541
- AGL19 (AGAMOUS-like 19): acts upstream of or within, IMP PMID:16778081
- VIP4 (leo1-like family protein): acts upstream of or within, IMP PMID:12207655
- VRN2 (VEFS-Box of polycomb protein): acts upstream of or within, IMP PMID:8998499
- VRN1 (AP2/B3-like transcriptional factor family protein): acts upstream of or within, IMP PMID:8998499 | involved in, IBA
- VEL3 (vernalization5/VIN3-like protein): involved in, IEA
- MAF5 (K-box region/MADS-box transcription factor family protein): acts upstream of or within, IEP PMID:12724541
- FIE (Transducin/WD40 repeat-like superfamily protein): acts upstream of or within, IMP PMID:16983073
- VRN5 (Fibronectin type III domain-containing protein): acts upstream of or within, IMP PMID:17114575 | involved in, IMP PMID:17174094; IEA; IBA
- CLF (SET domain-containing protein): acts upstream of or within, IMP PMID:16983073
- VEL1 (vernalization5/VIN3-like protein): involved in, IEA; IBA
- MAF3 (K-box region and MADS-box transcription factor family protein): acts upstream of or within, IEP PMID:12724541 | involved in, IDA PMID:25339407
- SWN (SET domain-containing protein): acts upstream of or within, IMP PMID:16983073

Identifier: GO:0010048
Parent terms: is a response to cold
